Organism: Homo sapiens
Source: DSigDB
Evidence: text mining of abstracts

Genes named with it (1):
- CASP3 (caspase 3): PMID 20428799, 20204304, 23263816, 21186403, 20494511, 20958788

Compound: propyl gallate
